11-cis-retinal 3,4-desaturase activity
Homo sapiens, Gene Ontology annotations

Catalysis of the reaction: 11-cis-retinal + 2 H+ + O2 + 2 reduced [adrenodoxin] = 11-cis-3,4-didehydro-retinal + 2 H2O + 2 oxidized [adrenodoxin].

Identifier: GO:0061899
Parent terms: is a oxidoreductase activity, acting on paired donors, with incorporation or reduction of molecular oxygen
Aspect: molecular function
Evidence codes: IDA direct assay

Genes annotated directly (1):
- CYP27C1 (cytochrome P450 family 27 subfamily C member 1): enables, IDA PMID:27059013
